Organism: Homo sapiens
Source: Probes & Drugs

Targets (16):
- CHRM1 (cholinergic receptor muscarinic 1): biochemical pActivity 6.06
- DRD1 (dopamine receptor D1): biochemical pActivity 6.79
- DRD2 (dopamine receptor D2): biochemical pActivity 7.36
- DRD3 (dopamine receptor D3): biochemical pActivity 6.8
- DRD4 (dopamine receptor D4): biochemical pActivity 8.18
- HRH1 (histamine receptor H1): biochemical pActivity 6.72
- HTR1A (5-hydroxytryptamine receptor 1A): biochemical pActivity 6.93
- HTR2A (5-hydroxytryptamine receptor 2A): biochemical pActivity 7.63
- HTR2B (5-hydroxytryptamine receptor 2B): biochemical pActivity 6.3
- HTR2C (5-hydroxytryptamine receptor 2C): biochemical pActivity 5.85
- HTR6 (5-hydroxytryptamine receptor 6): biochemical pActivity 6.53
- SIGMAR1 (sigma receptor chaperone 1): cellular pActivity 7.62
- SLC6A2 (solute carrier family 6 member 2): biochemical pActivity 6.07
- SLC6A3 (solute carrier family 6 member 3): biochemical pActivity 5.94
- SLC6A4 (solute carrier family 6 member 4): biochemical pActivity 7.25
- TMEM97 (transmembrane protein 97): cellular pActivity 8.27

Compound: PD091639
